H4C1 (Homo sapiens): relations recorded in curated interaction databases (part 2 of 3)

H4C1 interacts with HIRIP3 (BioGRID) [PMID 22863883, 30804502]; HJURP (IntAct/BioGRID) [PMID 19410544, 20080577, 21478274, 33961781]; HLA-A (BIND) [PMID 15688035]; HLTF (BioGRID) [PMID 27248496, 30804502]; HMBOX1 (BioGRID) [PMID 30804502]; HMG20A (BioGRID) [PMID 27248496, 30804502]; HMG20B (BioGRID) [PMID 30804502]; HMGA1 (IntAct/BioGRID) [PMID 30021884, 30804502, 35271311]; HMGA2 (BioGRID) [PMID 36835656]; HMGB1 (IntAct/BioGRID) [PMID 29721183, 30804502]; HMGB2 (BioGRID) [PMID 27248496]; HMGN1 (BIND/BioGRID) [PMID 15345777, 30804502]; HMGN2 (IntAct/BioGRID) [PMID 30021884, 30804502]; HMGN3 (BioGRID) [PMID 30804502]; HMGN4 (BioGRID) [PMID 30804502, 33961781]; HMGN5 (BioGRID) [PMID 30804502, 35271311]; HMGXB4 (BioGRID) [PMID 30804502]; HNRNPA0 (BioGRID) [PMID 27248496, 30804502]; HNRNPA1 (BioGRID) [PMID 30804502]; HNRNPA2B1 (BioGRID) [PMID 27248496, 30804502]; HNRNPA3 (IntAct/BioGRID) [PMID 24502978, 27248496, 30804502]; HNRNPAB (BioGRID) [PMID 27248496, 30804502]; HNRNPC (BioGRID) [PMID 27248496, 30804502]; HNRNPCL2 (IntAct) [PMID 24502978]; HNRNPD (BioGRID) [PMID 26318153, 27248496, 30804502].
H4C1 interacts with HNRNPDL (BioGRID) [PMID 30804502]; HNRNPF (BioGRID) [PMID 30804502]; HNRNPH1 (IntAct/BioGRID) [PMID 24502978, 30804502]; HNRNPH2 (BioGRID) [PMID 30804502]; HNRNPH3 (BioGRID) [PMID 30804502]; HNRNPK (BioGRID) [PMID 30804502]; HNRNPL (BioGRID) [PMID 30804502]; HNRNPM (BioGRID) [PMID 30804502]; HNRNPR (BioGRID) [PMID 30804502, 35831314]; HNRNPU (IntAct/BioGRID) [PMID 24502978, 30804502]; HNRNPUL1 (BioGRID) [PMID 27248496, 30804502]; HNRNPUL2-BSCL2 (BioGRID) [PMID 30804502]; HOMEZ (BioGRID) [PMID 30804502]; HOXA10 (BioGRID) [PMID 30804502]; HOXA11 (BioGRID) [PMID 30804502]; HOXA3 (BioGRID) [PMID 30804502]; HOXC10 (BIND/BioGRID) [PMID 15616580, 30804502]; HOXC11 (BioGRID) [PMID 30804502]; HOXC8 (BIND) [PMID 15616580]; HOXC9 (BioGRID) [PMID 30804502]; HOXD9 (BioGRID) [PMID 30804502]; HP1BP3 (BioGRID) [PMID 30804502]; HPF1 (BioGRID) [PMID 27067600]; HSF1 (BioGRID) [PMID 36339263]; HSP90B1 (BioGRID) [PMID 27248496].
H4C1 interacts with HSPA1A (BioGRID) [PMID 27248496, 30804502]; HSPA1B (BioGRID) [PMID 27248496, 30804502]; HSPA4L (BioGRID) [PMID 27248496]; HSPA5 (BioGRID) [PMID 30804502, 35831314, 36042349]; HSPA6 (BioGRID) [PMID 30804502]; HSPA7 (IntAct/BioGRID) [PMID 27248496, 30021884, 30804502]; HSPA8 (BioGRID) [PMID 27248496, 30804502, 32687490]; HSPA9 (BioGRID) [PMID 30804502]; HSPB1 (BioGRID) [PMID 30804502]; HSPD1 (BioGRID) [PMID 30804502]; HSPH1 (BioGRID) [PMID 22863883, 27248496]; HTATSF1 (BioGRID) [PMID 30804502]; HTT (IntAct) [PMID 32814053]; HULC (BioGRID) [PMID 32572027]; IARS1 (BioGRID) [PMID 27248496]; IFI16 (BioGRID) [PMID 30804502]; IFI6 (BIND) [PMID 15502823]; IFNAR1 (BIND) [PMID 15345777]; IFNGR2 (BIND) [PMID 15345777]; IGFBP3 (BioGRID) [PMID 30725116]; IGFBP6 (BIND) [PMID 15616580]; IGSF3 (IntAct/BioGRID) [PMID 30021884]; IK (BioGRID) [PMID 30804502]; IKBIP (BioGRID) [PMID 30804502]; IL10RB (BIND) [PMID 15345777].
H4C1 interacts with IL12B (IntAct) [PMID 21310195]; IL2 (IntAct) [PMID 23543754]; ILF2 (BioGRID) [PMID 30804502]; ILF3 (BioGRID) [PMID 30804502]; ILVBL (BioGRID) [PMID 30804502]; IMPDH2 (BioGRID) [PMID 34079125]; ING1 (BioGRID) [PMID 30804502]; ING2 (BioGRID) [PMID 30804502]; ING3 (BioGRID) [PMID 30804502]; ING4 (BioGRID) [PMID 30804502]; ING5 (BioGRID) [PMID 30804502]; INIP (BioGRID) [PMID 30804502]; INO80 (IntAct/BioGRID) [PMID 19014934, 27248496, 29643506, 30804502]; INO80B (IntAct) [PMID 29643506]; INO80B-WBP1 (BioGRID) [PMID 30804502]; INO80C (BioGRID) [PMID 30804502]; INO80D (BioGRID) [PMID 30804502]; INO80E (BioGRID) [PMID 30804502]; INTS1 (BioGRID) [PMID 27248496, 30804502]; INTS10 (BioGRID) [PMID 30804502]; INTS11 (BioGRID) [PMID 30804502]; INTS12 (BioGRID) [PMID 30804502]; INTS13 (BioGRID) [PMID 30804502]; INTS14 (BioGRID) [PMID 27248496, 30804502]; INTS2 (BioGRID) [PMID 30804502].
H4C1 interacts with INTS3 (BioGRID) [PMID 30804502]; INTS4 (BioGRID) [PMID 30804502]; INTS5 (BioGRID) [PMID 30804502]; INTS6 (BioGRID) [PMID 30804502]; INTS7 (BioGRID) [PMID 30804502]; INTS9 (BioGRID) [PMID 30804502]; IPO4 (IntAct/BioGRID) [PMID 28514442, 33961781, 35831314]; IPO5 (BioGRID) [PMID 27248496]; IPO8 (BIND) [PMID 15616580]; IPO9 (IntAct) [PMID 24463511]; IQANK1 (IntAct) [PMID 24502978]; ISG20L2 (BioGRID) [PMID 30804502]; ISY1 (BioGRID) [PMID 30804502]; ITFG1 (BioGRID) [PMID 25437307]; ITGA4 (BioGRID) [PMID 22623428]; ITPR3 (BIND/BioGRID) [PMID 15688035, 30804502]; ITSN1 (BIND) [PMID 15345777]; IVL (IntAct) [PMID 26763441]; IWS1 (BioGRID) [PMID 30804502]; JADE1 (BioGRID) [PMID 29382722]; JADE3 (BioGRID) [PMID 30804502]; JAZF1 (BioGRID) [PMID 30804502]; JDP2 (BioGRID) [PMID 30804502]; JMJD1C (BioGRID) [PMID 30804502]; JMJD4 (IntAct) [PMID 24360279].
H4C1 interacts with JMJD6 (BioGRID) [PMID 22863883, 29373688]; JPH2 (IntAct/BioGRID) [PMID 30021884]; JRKL (BioGRID) [PMID 30804502]; JUN (IntAct/BioGRID) [PMID 25609649, 30804502]; JUNB (BioGRID) [PMID 30804502]; JUND (BioGRID) [PMID 30804502]; KANSL1 (BioGRID) [PMID 30804502]; KANSL2 (BioGRID) [PMID 30804502]; KANSL3 (BioGRID) [PMID 30804502]; KARS1 (BioGRID) [PMID 30804502]; KAT14 (BioGRID) [PMID 19103755, 30804502, 30890647]; KAT2A (BioGRID) [PMID 8684459, 14752096, 16096645, 16287840, 18206973, 30804502]; KAT2B (BIND/BioGRID) [PMID 8684459, 10777601, 10891493, 10958685, 11163245, 11818576 and 11 more]; KAT5 (IntAct/BioGRID) [PMID 10966108, 15005629, 16287840, 16844118, 19783983, 20351180 and 8 more]; KAT6A (BioGRID) [PMID 11742995, 17925393, 23431171, 26625199, 30804502, 36180891]; KAT7 (BioGRID) [PMID 15963510, 19393168, 20129055, 26625199, 27248496, 29382722 and 1 more]; KAT8 (BioGRID) [PMID 16227571, 19766566, 23415232, 30804502]; KCNAB1 (BIND) [PMID 15688037]; KCNJ15 (BIND) [PMID 15345777]; KDM1A (BioGRID) [PMID 30804502, 34079125]; KDM1B (BioGRID) [PMID 30804502]; KDM2A (IntAct/BioGRID) [PMID 24981860, 30804502]; KDM2B (BioGRID) [PMID 30804502]; KDM4A (IntAct/BioGRID) [PMID 16415788, 17190600, 22373579]; KDM4B (IntAct) [PMID 22373579].
H4C1 interacts with KDM5A (BioGRID) [PMID 30804502]; KDM6A (BioGRID) [PMID 30804502]; KHDRBS1 (BioGRID) [PMID 30804502]; KIF11 (BioGRID) [PMID 27248496]; KIF14 (BioGRID) [PMID 31586073]; KIF18B (BioGRID) [PMID 27248496, 30804502]; KIF20A (BioGRID) [PMID 30804502, 31586073]; KIF22 (BioGRID) [PMID 30804502]; KIF23 (BioGRID) [PMID 30804502, 31586073]; KIF2C (BioGRID) [PMID 30804502]; KIF3A (IntAct) [PMID 30021884]; KIF4A (BioGRID) [PMID 27248496, 30804502]; KLF13 (BioGRID) [PMID 30804502]; KLF16 (BioGRID) [PMID 30804502]; KLF4 (BioGRID) [PMID 30804502]; KLF5 (BioGRID) [PMID 30804502]; KLHL20 (BioGRID) [PMID 33961781]; KMT2A (BioGRID) [PMID 16878130, 20452361, 27248496, 30804502]; KMT2B (BioGRID) [PMID 30804502]; KMT2C (BioGRID) [PMID 30604749, 30804502, 31127101]; KMT2D (BioGRID) [PMID 30604749, 30804502, 31127101]; KMT5A (IntAct/BioGRID) [PMID 12121615, 15933069, 15933070, 15964846, 18418072, 18512960 and 3 more]; KMT5B (BioGRID) [PMID 15145825]; KMT5C (BioGRID) [PMID 15145825]; KNOP1 (BioGRID) [PMID 30804502].
H4C1 interacts with KPNA2 (BioGRID) [PMID 30804502]; KPNA4 (IntAct) [PMID 22810585]; KPNA5 (IntAct) [PMID 22810585]; KPNB1 (BioGRID) [PMID 30804502]; KRR1 (BioGRID) [PMID 33961781]; KRT17 (BioGRID) [PMID 29859926]; KRT18 (BioGRID) [PMID 27248496, 30804502]; KRT19 (BioGRID) [PMID 27248496]; KRT6B (BIND) [PMID 15616580]; KRT8 (BIND/BioGRID) [PMID 15616580, 27248496]; KRTAP6-3 (BIND) [PMID 15345777]; KTN1 (BioGRID) [PMID 30804502]; L3MBTL1 (IntAct/BioGRID) [PMID 16415788, 17540172, 18026117]; L3MBTL2 (BioGRID) [PMID 20385135, 21596310, 24369422, 30804502]; L3MBTL3 (BioGRID) [PMID 30804502]; LAMA4 (BIND) [PMID 15688035]; LARP1B (IntAct/BioGRID) [PMID 30021884]; LARP7 (BioGRID) [PMID 26725010, 29845934]; LARS1 (BioGRID) [PMID 27248496]; LAS1L (BioGRID) [PMID 30804502]; LATS1 (BioGRID) [PMID 35941108]; LBR (BioGRID) [PMID 22052904, 30804502]; LCA5L (BIND) [PMID 15345777]; LCOR (BioGRID) [PMID 30804502]; LDLR (BioGRID) [PMID 30804502].
H4C1 interacts with LEMD2 (BioGRID) [PMID 30804502]; LEMD3 (BioGRID) [PMID 30804502]; LEO1 (BioGRID) [PMID 30804502]; LGALS9 (BioGRID) [PMID 31995728]; LIG3 (BioGRID) [PMID 27248496, 30804502]; LIN37 (IntAct/BioGRID) [PMID 17531812, 30804502]; LIN52 (BioGRID) [PMID 30804502]; LIN54 (IntAct/BioGRID) [PMID 17531812, 30804502]; LIN9 (BioGRID) [PMID 30804502]; LINC00479 (BIND) [PMID 15345777]; LLPH (BioGRID) [PMID 30804502]; LMNA (BioGRID) [PMID 25948554, 27248496, 30419336, 30804502]; LMNB1 (BioGRID) [PMID 30804502, 35271311]; LMNB2 (BioGRID) [PMID 30804502]; LMO3 (IntAct) [PMID 32814053]; LMO7 (BioGRID) [PMID 30804502]; LOXL2 (BioGRID) [PMID 31409639]; LRBA (BIND) [PMID 15616580]; LRIF1 (BioGRID) [PMID 30804502]; LRPPRC (IntAct/BioGRID) [PMID 24502978, 27248496]; LRRC59 (BioGRID) [PMID 30804502]; LRRK2 (IntAct) [PMID 31046837]; LRWD1 (BioGRID) [PMID 20850016, 27248496, 30804502]; LSM2 (BioGRID) [PMID 30804502]; LSM3 (BioGRID) [PMID 30804502].
H4C1 interacts with LSM4 (BioGRID) [PMID 30804502]; LSM5 (BioGRID) [PMID 30804502]; LSM6 (BioGRID) [PMID 30804502]; LSM7 (BioGRID) [PMID 30804502]; LTF (BIND) [PMID 15688037]; LUC7L (BioGRID) [PMID 30804502]; LUC7L2 (BioGRID) [PMID 30804502]; LUC7L3 (BioGRID) [PMID 30804502]; LUCAT1 (BioGRID) [PMID 30690837]; LUZP4 (BioGRID) [PMID 25662211]; LYAR (BioGRID) [PMID 30804502]; MACO1 (BioGRID) [PMID 30804502]; MACROH2A1 (BIND/IntAct/BioGRID) [PMID 16107708, 24502978, 25417162, 27248496, 33961781]; MACROH2A2 (BioGRID) [PMID 33961781]; MAFF (BioGRID) [PMID 30804502]; MAFG (BioGRID) [PMID 30804502]; MAFK (BioGRID) [PMID 30804502]; MAGOH (IntAct/BioGRID) [PMID 23084401]; MAGOHB (BioGRID) [PMID 30804502]; MAGT1 (BioGRID) [PMID 30804502]; MALAT1 (BioGRID) [PMID 28973437]; MANF (BIND) [PMID 15688037]; MAP1B (BioGRID) [PMID 27248496]; MAP3K1 (IntAct) [PMID 14743216]; MAP3K3 (IntAct) [PMID 14743216].
H4C1 interacts with MAP3K7 (BIND/IntAct) [PMID 14743216, 15688035]; MAP4K4 (BioGRID) [PMID 35271311]; MAP7 (BioGRID) [PMID 30804502]; MAP7D1 (BioGRID) [PMID 30804502]; MAP7D3 (BioGRID) [PMID 30804502]; MAPK1 (BioGRID) [PMID 19847302]; MAPK3 (BioGRID) [PMID 19847302]; MAPKAPK3 (BIND) [PMID 15688037]; MAPT (IntAct) [PMID 35063084]; MARS1 (BIND) [PMID 15616580]; MATR3 (BioGRID) [PMID 30804502]; MAU2 (BioGRID) [PMID 30804502]; MAX (BioGRID) [PMID 30804502]; MAZ (BioGRID) [PMID 30804502]; MBD1 (BioGRID) [PMID 30804502]; MBD2 (BioGRID) [PMID 30804502]; MBD3 (BioGRID) [PMID 30804502]; MBD4 (BioGRID) [PMID 30804502]; MBD5 (BioGRID) [PMID 36180891]; MBD6 (BioGRID) [PMID 36180891]; MBIP (BioGRID) [PMID 30804502]; MBTD1 (IntAct/BioGRID) [PMID 27153538, 30804502]; MCCC1 (BioGRID) [PMID 30804502]; MCCC2 (BioGRID) [PMID 30804502]; MCM10 (BioGRID) [PMID 35271311].
H4C1 interacts with MCM2 (IntAct/DIP/BioGRID) [PMID 19862764, 25963833, 26167883, 27248496, 28514442, 33961781]; MCM3 (IntAct/BioGRID) [PMID 19862764]; MCM4 (IntAct/BioGRID) [PMID 19862764, 27248496, 28514442, 33961781]; MCM5 (IntAct/BioGRID) [PMID 19862764, 25963833]; MCM6 (IntAct/BioGRID) [PMID 19862764, 27248496, 28514442, 33961781]; MCM7 (IntAct/BioGRID) [PMID 19862764, 27248496, 28514442, 33961781]; MCPH1 (BioGRID) [PMID 30804502]; MCRS1 (BioGRID) [PMID 30804502]; MDC1 (BioGRID) [PMID 27248496, 30804502]; MDFI (BIND) [PMID 15688035]; MDM2 (BIND) [PMID 15546622, 15616580]; MDN1 (BioGRID) [PMID 27248496, 30804502]; ME1 (BIND) [PMID 15688035]; MEAF6 (BioGRID) [PMID 30804502]; MECOM (BioGRID) [PMID 23858473, 30804502]; MECP2 (BioGRID) [PMID 21278419, 30804502]; MED1 (BioGRID) [PMID 27248496, 30804502]; MED10 (BioGRID) [PMID 30804502]; MED13 (BIND) [PMID 15616580]; MED17 (BioGRID) [PMID 30804502]; MED29 (BioGRID) [PMID 30804502]; MED4 (BioGRID) [PMID 30804502]; MED6 (BioGRID) [PMID 30804502]; MED9 (BioGRID) [PMID 30804502]; MEN1 (BioGRID) [PMID 14992727, 30804502].
H4C1 interacts with MEPCE (BioGRID) [PMID 29845934]; METAP2 (BIND) [PMID 15616580]; METTL1 (DIP) [PMID 26751069]; METTL14 (IntAct/BioGRID) [PMID 29507755]; METTL3 (IntAct/BioGRID) [PMID 29507755]; MFAP1 (BioGRID) [PMID 30804502]; MGA (BioGRID) [PMID 30804502]; MGMT (BIND/BioGRID) [PMID 15765097, 16226712]; MICALL2 (BioGRID) [PMID 36307841]; MIDEAS (BioGRID) [PMID 30804502]; MIER1 (BioGRID) [PMID 30804502]; MIF (BioGRID) [PMID 27248496]; MIS18A (BIND) [PMID 15345777]; MISP (BioGRID) [PMID 30804502]; MITF (BioGRID) [PMID 30804502]; MKI67 (BioGRID) [PMID 30804502]; MKRN2 (BIND) [PMID 15688037]; MLH1 (BIND) [PMID 15688037]; MLLT1 (BioGRID) [PMID 25921070, 30804502]; MLX (BioGRID) [PMID 30804502]; MLXIP (BioGRID) [PMID 30804502]; MLXIPL (BioGRID) [PMID 30804502]; MME (BIND) [PMID 15688037]; MMS22L (IntAct/BioGRID) [PMID 28514442, 33961781]; MNT (BioGRID) [PMID 30804502].
H4C1 interacts with MOGS (BioGRID) [PMID 30804502]; MORF4L1 (BioGRID) [PMID 30804502]; MORF4L2 (BioGRID) [PMID 30804502]; MPG (BioGRID) [PMID 30804502]; MPHOSPH8 (BioGRID) [PMID 30804502, 35831314]; MRE11 (BioGRID) [PMID 27248496, 30804502, 32966758]; MRGBP (BioGRID) [PMID 30804502]; MRPS14 (BioGRID) [PMID 33961781]; MSANTD3 (BioGRID) [PMID 30804502]; MSH2 (BioGRID) [PMID 30804502]; MSH3 (BioGRID) [PMID 27248496, 30804502]; MSL1 (BioGRID) [PMID 30804502]; MSL2 (BioGRID) [PMID 21726816, 30804502]; MSL3 (BioGRID) [PMID 16227571, 20943666, 30804502]; MTA1 (IntAct/BioGRID) [PMID 26028330, 30804502]; MTA2 (IntAct/BioGRID) [PMID 21983900, 27248496, 30804502]; MTDH (BioGRID) [PMID 30804502]; MTF1 (BioGRID) [PMID 28416769]; MTF2 (BioGRID) [PMID 30804502]; MTNAP1 (BioGRID) [PMID 30804502]; MTO1 (BIND) [PMID 15688035]; MTREX (BioGRID) [PMID 30804502]; MTUS1 (BIND) [PMID 15765097]; MUS81 (BioGRID) [PMID 30804502]; MVP (BioGRID) [PMID 33961781].
H4C1 interacts with MXD4 (BioGRID) [PMID 30804502]; MXI1 (BioGRID) [PMID 30804502]; MYB (BioGRID) [PMID 29954426]; MYBBP1A (BioGRID) [PMID 27248496, 30804502]; MYBL2 (BioGRID) [PMID 30804502]; MYC (BIND/IntAct/BioGRID) [PMID 15765097, 23079660, 29467282, 30804502, 35013218, 36424410]; MYCN (BioGRID) [PMID 35013218]; MYH10 (BioGRID) [PMID 27248496]; MYH8 (IntAct/BioGRID) [PMID 28514442]; MYH9 (BioGRID) [PMID 30804502]; MYL6 (BioGRID) [PMID 30804502]; MYLK (BIND) [PMID 15765097]; MYLK2 (IntAct/BioGRID) [PMID 31980649]; MYO1E (BioGRID) [PMID 35271311]; MYPOP (BioGRID) [PMID 30804502]; NAA40 (IntAct/DIP/BioGRID) [PMID 25619998, 30804502, 33916271]; NAB2 (BIND) [PMID 15616580]; NAIF1 (BioGRID) [PMID 30804502]; NAP1L1 (IntAct/BioGRID) [PMID 24463511, 24502978, 27248496, 30902546]; NAP1L4 (BioGRID) [PMID 9325046, 27248496]; NAPSA (BioGRID) [PMID 30804502]; NASP (IntAct/BioGRID) [PMID 19862764, 20167597, 28514442, 29104064, 33961781, 34786730 and 1 more]; NAT10 (BioGRID) [PMID 30804502]; NBN (BioGRID) [PMID 30804502]; NCAM2 (BIND) [PMID 15345777].
H4C1 interacts with NCAPD3 (BioGRID) [PMID 30804502]; NCAPH (BioGRID) [PMID 27248496]; NCAPH2 (BioGRID) [PMID 30804502]; NCBP2 (IntAct/BioGRID) [PMID 30804502, 32960270]; NCBP2AS2 (BioGRID) [PMID 30804502]; NCBP3 (IntAct/BioGRID) [PMID 32960270, 34079125]; NCK1 (BioGRID) [PMID 35271311]; NCL (BioGRID) [PMID 30804502, 35831314]; NCLN (BioGRID) [PMID 30804502]; NCOA2 (BioGRID) [PMID 14747462]; NCOA3 (BioGRID) [PMID 11163245, 14747462]; NCOA4 (BIND) [PMID 15870692]; NCOA5 (BioGRID) [PMID 30804502]; NCOA6 (BioGRID) [PMID 30804502]; NCOR1 (BioGRID) [PMID 15832170, 30804502]; NCOR2 (BIND/BioGRID) [PMID 12840002, 15616580, 15832170, 30804502]; NDC1 (BioGRID) [PMID 30804502]; NDN (BioGRID) [PMID 32529326]; NDUFA5 (BioGRID) [PMID 30804502]; NDUFB10 (BioGRID) [PMID 30804502]; NDUFS6 (BioGRID) [PMID 30804502]; NDUFS8 (BioGRID) [PMID 30804502]; NEB (IntAct/BioGRID) [PMID 30021884]; NECAP1 (BioGRID) [PMID 35271311]; NEK1 (BIND) [PMID 15616580].
H4C1 interacts with NEK2 (BioGRID) [PMID 29863498]; NEMP1 (BioGRID) [PMID 30804502]; NFE2L2 (BioGRID) [PMID 30804502]; NFIA (BioGRID) [PMID 30804502]; NFIB (BioGRID) [PMID 30804502]; NFIC (BioGRID) [PMID 30804502]; NFIL3 (BioGRID) [PMID 30804502]; NFIX (BioGRID) [PMID 30804502]; NFKB1 (IntAct) [PMID 25609649]; NFKBIL1 (BioGRID) [PMID 30804502]; NFRKB (BioGRID) [PMID 30804502]; NFX1 (BioGRID) [PMID 17267499]; NFXL1 (BioGRID) [PMID 30804502]; NGDN (BioGRID) [PMID 30804502]; NHP2 (BioGRID) [PMID 30804502]; NIFK (BioGRID) [PMID 30804502]; NINL (BioGRID) [PMID 28718761]; NIP7 (BioGRID) [PMID 30804502]; NIPBL (BioGRID) [PMID 30804502]; NKRF (BioGRID) [PMID 30804502]; NKTR (BioGRID) [PMID 30804502]; NKX2-1 (BioGRID) [PMID 28192407]; NLGN1 (IntAct) [PMID 24502978]; NME2 (BioGRID) [PMID 27248496]; NOC2L (BioGRID) [PMID 16322561, 30804502].
H4C1 interacts with NOL10 (BioGRID) [PMID 30804502]; NOL11 (BioGRID) [PMID 30804502]; NOL7 (BioGRID) [PMID 30804502]; NOL8 (BioGRID) [PMID 30804502]; NOL9 (BioGRID) [PMID 30804502]; NOLC1 (IntAct/BioGRID) [PMID 24502978, 30804502]; NOM1 (BioGRID) [PMID 30804502]; NONO (BioGRID) [PMID 30804502]; NOP10 (BioGRID) [PMID 30804502]; NOP16 (BioGRID) [PMID 30804502]; NOP2 (BioGRID) [PMID 30804502]; NOP56 (BioGRID) [PMID 27248496, 30804502]; NOP58 (BioGRID) [PMID 27248496, 30804502]; NOP9 (BioGRID) [PMID 30804502]; NPAT (IntAct/BioGRID) [PMID 28514442, 33961781]; NPM1 (IntAct/BioGRID) [PMID 16107701, 19862764, 20080577, 24502978, 29104064, 30804502 and 2 more]; NPM3 (BioGRID) [PMID 30804502]; NR2C2 (BioGRID) [PMID 30463901, 30804502]; NR2F1 (BioGRID) [PMID 30804502]; NR3C1 (BioGRID) [PMID 35124280]; NR4A1 (BioGRID) [PMID 30804502]; NRIP1 (BIND) [PMID 15345777]; NSD1 (BioGRID) [PMID 21806967, 24412544, 25494638, 30804502]; NSD2 (BioGRID) [PMID 25494638, 30804502, 31248990]; NSD3 (BioGRID) [PMID 25494638, 30804502].
H4C1 interacts with NSUN5P2 (IntAct) [PMID 24502978]; NTHL1 (BioGRID) [PMID 30804502]; NTRK1 (BIND/BioGRID) [PMID 15870692, 25921289]; NTS (BIND) [PMID 15616580]; NUCKS1 (BioGRID) [PMID 35271311]; NUDCD2 (BioGRID) [PMID 32665550]; NUDT21 (BioGRID) [PMID 30804502]; NUMA1 (BioGRID) [PMID 27248496, 30804502, 35271311]; NUP107 (BioGRID) [PMID 30804502]; NUP133 (BioGRID) [PMID 30804502]; NUP153 (BioGRID) [PMID 27248496, 30804502]; NUP188 (BioGRID) [PMID 30804502]; NUP205 (IntAct) [PMID 24502978]; NUP214 (BioGRID) [PMID 30804502]; NUP43 (BioGRID) [PMID 30804502, 37689310]; NUP50 (BioGRID) [PMID 30804502]; NUP62 (BioGRID) [PMID 30804502]; NUP88 (BioGRID) [PMID 30804502]; NUP93 (BioGRID) [PMID 30804502]; NUP98 (BioGRID) [PMID 30804502]; NUPR1 (BioGRID) [PMID 32780723]; NUSAP1 (BioGRID) [PMID 30804502]; NXF1 (BioGRID) [PMID 30804502]; OBSL1 (BioGRID) [PMID 24711643]; OGT (BioGRID) [PMID 30804502].
H4C1 interacts with ONECUT2 (BioGRID) [PMID 30804502]; ORC1 (IntAct/BioGRID) [PMID 22398447, 30804502, 31160578, 34581668]; ORC2 (BioGRID) [PMID 20850016, 30804502]; ORC3 (BioGRID) [PMID 20850016, 27248496, 30804502]; ORC4 (BioGRID) [PMID 20850016]; ORC5 (BioGRID) [PMID 20850016, 30804502]; OSBP (BioGRID) [PMID 22863883]; OSBPL3 (BioGRID) [PMID 30804502]; OSTM1 (BIND) [PMID 15688035]; OTX1 (BioGRID) [PMID 30804502]; OVOL2 (BioGRID) [PMID 35896951]; PABPC1 (BioGRID) [PMID 35831314]; PABPC4 (BioGRID) [PMID 27248496]; PABPN1 (BioGRID) [PMID 30804502]; PADI4 (BIND) [PMID 15345777]; PAF1 (BioGRID) [PMID 30804502]; PAGE5 (BioGRID) [PMID 33961781]; PAGR1 (BioGRID) [PMID 30804502]; PAK1 (BIND/BioGRID) [PMID 15864311]; PAK2 (BioGRID) [PMID 21724829]; PALB2 (BioGRID) [PMID 30804502, 32041954]; PAM16 (BioGRID) [PMID 30804502]; PAN2 (BioGRID) [PMID 23398456]; PARP1 (IntAct/BioGRID) [PMID 19470756, 20525793, 24463511, 27248496, 30804502, 33961781 and 2 more]; PARP10 (BIND/BioGRID) [PMID 15674325].
H4C1 interacts with PARP2 (BioGRID) [PMID 27248496, 30804502, 33961781]; PATZ1 (BioGRID) [PMID 30804502]; PAX6 (BioGRID) [PMID 30804502]; PAXBP1 (BIND/BioGRID) [PMID 15345777, 30804502]; PAXIP1 (BioGRID) [PMID 30804502]; PBK (BIND) [PMID 15765097]; PBRM1 (BioGRID) [PMID 20368734, 27248496, 30804502]; PC (BioGRID) [PMID 30804502]; PCBP1 (BioGRID) [PMID 30804502]; PCBP2 (BioGRID) [PMID 30804502]; PCCA (BioGRID) [PMID 30804502]; PCGF1 (BioGRID) [PMID 30804502]; PCGF6 (BioGRID) [PMID 30804502]; PCNA (DIP/BioGRID) [PMID 26751069, 27248496]; PDCD11 (BioGRID) [PMID 30804502]; PDE10A (BIND) [PMID 15688035]; PDGFC (BIND) [PMID 15616580]; PDS5A (BioGRID) [PMID 27248496, 30804502]; PDS5B (BioGRID) [PMID 27248496]; PELP1 (BioGRID) [PMID 15456770, 30804502]; PENK (BIND) [PMID 15765097]; PES1 (BioGRID) [PMID 27248496]; PEX11B (BioGRID) [PMID 30804502]; PFDN5 (BIND) [PMID 15616580]; PGAM5 (BioGRID) [PMID 30804502].
H4C1 interacts with PGR (BIND) [PMID 15019994]; PHB1 (BioGRID) [PMID 27025967, 30804502]; PHC2 (BioGRID) [PMID 30804502]; PHC3 (BioGRID) [PMID 30804502]; PHF1 (BioGRID) [PMID 29846670]; PHF12 (BioGRID) [PMID 30804502]; PHF14 (BioGRID) [PMID 27248496, 30804502]; PHF2 (BioGRID) [PMID 30804502]; PHF20 (IntAct/BioGRID) [PMID 16415788, 22449972, 30804502]; PHF20L1 (IntAct) [PMID 16415788]; PHF21A (BioGRID) [PMID 30804502]; PHF3 (BioGRID) [PMID 30804502]; PHF5A (BioGRID) [PMID 30804502]; PHF6 (BioGRID) [PMID 27248496]; PHF8 (BioGRID) [PMID 20622853, 30804502]; PHGDH (BioGRID) [PMID 36147463]; PHIP (BioGRID) [PMID 29089422]; PHRF1 (BioGRID) [PMID 30804502]; PIGR (BioGRID) [PMID 34638806]; PIH1D1 (BioGRID) [PMID 28515276]; PINK1 (BioGRID) [PMID 31300519]; PITX1 (BioGRID) [PMID 30804502]; PKD2 (BIND) [PMID 15616580]; PKP3 (BioGRID) [PMID 30804502]; PLEKHA4 (BioGRID) [PMID 31091453].
H4C1 interacts with PLRG1 (BioGRID) [PMID 27248496, 30804502]; PML (BioGRID) [PMID 17239008]; PNISR (BioGRID) [PMID 30804502]; PNKP (BioGRID) [PMID 27248496, 30804502]; PNN (BioGRID) [PMID 30804502]; POGZ (BioGRID) [PMID 27248496, 30804502]; POLA1 (BioGRID) [PMID 30104407]; POLB (BioGRID) [PMID 30804502]; POLDIP3 (BioGRID) [PMID 27248496, 30804502]; POLE3 (BioGRID) [PMID 30804502]; POLR1A (BioGRID) [PMID 27248496]; POLR1C (BioGRID) [PMID 30804502]; POLR1E (BioGRID) [PMID 30804502]; POLR1G (BioGRID) [PMID 30804502]; POLR2A (BioGRID) [PMID 30804502, 35831314]; POLR2B (BioGRID) [PMID 30804502]; POLR2C (BioGRID) [PMID 30804502]; POLR2D (BioGRID) [PMID 30804502, 35271311]; POLR2E (BioGRID) [PMID 30804502]; POLR2F (BioGRID) [PMID 30804502]; POLR2H (BioGRID) [PMID 30804502]; POLR2I (BioGRID) [PMID 30804502]; POLR2K (BioGRID) [PMID 30804502]; POLR2L (BioGRID) [PMID 30804502]; POLR3E (BioGRID) [PMID 30804502].
H4C1 interacts with POM121C (BioGRID) [PMID 30804502]; POP1 (BioGRID) [PMID 27248496, 30804502]; POPDC2 (BIND) [PMID 15688037]; POT1 (BioGRID) [PMID 30804502]; PPAN (BioGRID) [PMID 27248496]; PPHLN1 (BioGRID) [PMID 30804502]; PPIG (BioGRID) [PMID 30804502]; PPIH (BioGRID) [PMID 30804502]; PPIL4 (IntAct) [PMID 30021884]; PPM1G (BioGRID) [PMID 22863883]; PPM1H (IntAct) [PMID 31663853]; PPP1CA (BioGRID) [PMID 30804502]; PPP1CB (BioGRID) [PMID 27248496, 30804502]; PPP1CC (BioGRID) [PMID 30344098, 30804502]; PPP1R10 (BioGRID) [PMID 30804502]; PPP2R1A (BioGRID) [PMID 27248496, 30804502]; PPTC7 (BioGRID) [PMID 33961781]; PQBP1 (BioGRID) [PMID 30804502]; PRAME (IntAct/BioGRID) [PMID 23460923]; PRC1 (BioGRID) [PMID 30804502, 31586073]; PRDM11 (BioGRID) [PMID 30804502]; PRDM13 (IntAct/BioGRID) [PMID 24981860]; PRDM2 (BIND/BioGRID) [PMID 15765097, 30804502]; PRDX3 (BioGRID) [PMID 27248496]; PREB (BioGRID) [PMID 30804502].
H4C1 interacts with PRICKLE4 (BIND) [PMID 15688035]; PRKAB2 (IntAct) [PMID 24625528]; PRKACB (BioGRID) [PMID 34244791]; PRKAR2A (BioGRID) [PMID 27248496]; PRKCA (IntAct) [PMID 32814053]; PRKCB (IntAct/BioGRID) [PMID 31980649]; PRKDC (IntAct/BioGRID) [PMID 24463511, 24502978, 27248496, 30804502]; PRKN (BioGRID) [PMID 24244333, 32929329, 35256949, 35509820]; PRMT1 (IntAct/DIP/BioGRID) [PMID 11387442, 12704081, 15911693, 17043108, 17264152, 17426288 and 5 more]; PRMT3 (BioGRID) [PMID 22863883]; PRMT5 (IntAct/DIP/BioGRID) [PMID 14559996, 15485929, 15670829, 18404153, 20951943, 23071334 and 4 more]; PRMT6 (BioGRID) [PMID 18079182, 23349634]; PRMT7 (BioGRID) [PMID 17048991]; PRMT8 (BioGRID) [PMID 16051612, 17925405]; PRP4K (BioGRID) [PMID 27248496, 30804502]; PRPF19 (BioGRID) [PMID 30804502]; PRPF3 (BioGRID) [PMID 27248496, 30804502]; PRPF31 (BioGRID) [PMID 27248496, 30804502]; PRPF38A (BioGRID) [PMID 30804502]; PRPF4 (BioGRID) [PMID 30804502]; PRPF40A (BioGRID) [PMID 30804502]; PRPF6 (BioGRID) [PMID 27248496, 30804502]; PRPF8 (BioGRID) [PMID 28515276, 30804502]; PRR12 (BioGRID) [PMID 30804502]; PRSS21 (BioGRID) [PMID 30804502].
H4C1 interacts with PSCA (BIND) [PMID 15765097]; PSIP1 (BioGRID) [PMID 30804502]; PSME4 (IntAct/BioGRID) [PMID 23706739, 32447347]; PSMG1 (BIND) [PMID 15345777]; PTBP1 (BioGRID) [PMID 30804502]; PTCD3 (BioGRID) [PMID 35831314]; PTPN13 (BIND) [PMID 15616580]; PTPN6 (BioGRID) [PMID 35938192]; PTPRF (IntAct/BioGRID) [PMID 30021884]; PTPRG (BIND) [PMID 15688037]; PTRH2 (BioGRID) [PMID 30804502]; PURA (BioGRID) [PMID 27248496]; PURB (BioGRID) [PMID 27248496]; PVT1 (BIND) [PMID 15765097]; PWP2 (IntAct) [PMID 24502978]; PWWP2A (BioGRID) [PMID 30804502]; PXK (BIND) [PMID 15688037]; PXN (BIND) [PMID 15163412]; PYHIN1 (IntAct/BioGRID) [PMID 25665578]; QARS1 (BioGRID) [PMID 27248496]; QSER1 (BioGRID) [PMID 30804502]; RAB1A (IntAct) [PMID 24502978]; RAB3B (BioGRID) [PMID 34079125]; RABL3 (BioGRID) [PMID 30804502]; RACGAP1 (BioGRID) [PMID 27248496, 30804502].
H4C1 interacts with RACK1 (BioGRID) [PMID 20410295]; RAD18 (BioGRID) [PMID 30804502, 31076518]; RAD21 (BioGRID) [PMID 22145905, 27248496, 30804502]; RAD23A (BioGRID) [PMID 32209475]; RAD23B (BioGRID) [PMID 27248496, 30804502]; RAD50 (BioGRID) [PMID 30804502]; RAD51B (BIND/IntAct) [PMID 14595808]; RAE1 (BioGRID) [PMID 30804502]; RAG1 (BioGRID) [PMID 20122409]; RAI1 (BioGRID) [PMID 27248496, 30804502]; RALBP1 (IntAct/BioGRID) [PMID 31980649]; RALY (IntAct/BioGRID) [PMID 24502978, 30804502]; RALYL (IntAct) [PMID 24502978]; RAN (IntAct/BioGRID) [PMID 30021884, 30804502]; RANBP2 (BioGRID) [PMID 27248496, 30804502]; RANGAP1 (BioGRID) [PMID 27248496, 30804502]; RAPGEF2 (BioGRID) [PMID 25332235]; RARA (BioGRID) [PMID 16107701, 20080577, 29104064, 30804502, 34079125, 35831314]; RARB (BIND) [PMID 15688037]; RASAL1 (BIND) [PMID 15616580]; RAVER1 (BioGRID) [PMID 30804502]; RB1 (IntAct/BioGRID) [PMID 19249677]; RBBP4 (BIND/IntAct/BioGRID) [PMID 8858152, 9427644, 12628926, 19862764, 23178455, 24920672 and 7 more]; RBBP5 (BioGRID) [PMID 27248496, 30804502]; RBBP6 (BioGRID) [PMID 30804502].
H4C1 interacts with RBBP7 (IntAct/DIP/BioGRID) [PMID 9427644, 18571423, 19862764, 20953179, 28514442, 29104064 and 2 more]; RBBP8 (BioGRID) [PMID 31636387]; RBFOX2 (BioGRID) [PMID 30804502]; RBM10 (BioGRID) [PMID 27248496, 30804502]; RBM14 (BioGRID) [PMID 30804502]; RBM15 (BioGRID) [PMID 30804502]; RBM15B (BioGRID) [PMID 30804502]; RBM17 (BioGRID) [PMID 30804502]; RBM22 (BioGRID) [PMID 30804502]; RBM25 (BioGRID) [PMID 30804502]; RBM27 (BioGRID) [PMID 30804502]; RBM28 (BioGRID) [PMID 30804502]; RBM3 (BioGRID) [PMID 30804502]; RBM39 (BioGRID) [PMID 28302793, 30804502]; RBM4 (BioGRID) [PMID 30804502]; RBM42 (BioGRID) [PMID 30804502]; RBM45 (IntAct/BioGRID) [PMID 26979993]; RBM5 (BioGRID) [PMID 30804502]; RBM7 (BioGRID) [PMID 30804502]; RBM8A (BioGRID) [PMID 30804502]; RBMS3 (BIND) [PMID 15688037]; RBMX (BioGRID) [PMID 30804502]; RBMX2 (BioGRID) [PMID 30804502]; RBPJ (BioGRID) [PMID 30804502]; RBSN (BIND) [PMID 15688037].
H4C1 interacts with RBX1 (BioGRID) [PMID 22863883, 30349055, 30804502]; RC3H1 (BioGRID) [PMID 30209976]; RC3H2 (BioGRID) [PMID 30209976]; RCC1 (IntAct/BioGRID) [PMID 20347844, 30021884, 30804502]; RCC2 (BioGRID) [PMID 30804502]; RCHY1 (BioGRID) [PMID 34091597]; RCOR1 (BioGRID) [PMID 30804502]; RCOR3 (BioGRID) [PMID 30804502]; RECQL4 (BioGRID) [PMID 29229926]; RECQL5 (BioGRID) [PMID 30804502]; REEP4 (BioGRID) [PMID 30804502]; REEP5 (BioGRID) [PMID 34079125]; REST (BioGRID) [PMID 27976729, 30804502]; RFC1 (BIND/BioGRID) [PMID 15616580, 27248496, 30804502]; RFC2 (BioGRID) [PMID 27248496, 30804502]; RFC3 (BioGRID) [PMID 27248496, 30804502]; RFC4 (BioGRID) [PMID 27248496, 30804502]; RFC5 (BioGRID) [PMID 27248496, 30804502]; RFWD3 (BioGRID) [PMID 30804502]; RFX5 (BioGRID) [PMID 30804502]; RFX7 (BioGRID) [PMID 30804502]; RFXANK (BioGRID) [PMID 30804502]; RFXAP (BioGRID) [PMID 30804502]; RGPD3 (BioGRID) [PMID 30804502]; RIC1 (IntAct) [PMID 24502978].